Disease: brain dopamine-serotonin vesicular transport disease
Species: Homo sapiens
Database: GenCC gene-disease validity submissions
Identifier: MONDO:0018130

Genes (1):
- SLC18A2 (solute carrier family 18 member A2): definitive (autosomal recessive, ClinGen) PMID:9427251 PMID:11463816; supportive (autosomal recessive, Orphanet) PMID:23363473; strong (autosomal recessive, PanelApp Australia) PMID:23363473 PMID:26497564; strong (autosomal recessive, G2P) PMID:23363473 PMID:36318270
